microRNA set: Spry4
Species: Mus musculus
Database: miEAA, miRTarBase mature

microRNAs (5):
- mmu-miR-21a-5p
- mmu-miR-320-3p
- mmu-miR-875-3p
- mmu-miR-694
- mmu-miR-343
